Organism: Homo sapiens
Source: Enrichr library Rare Diseases AutoRIF Gene Lists
Set type: genes associated with a disease
Resource: https://amp.pharm.mssm.edu/geneshot/

Genes (102):
- FKTN (fukutin)
- RELN (reelin)
- AHI1 (Abelson helper integration site 1)
- MECP2 (methyl-CpG binding protein 2)
- TMEM67 (transmembrane protein 67)
- PKHD1 (PKHD1 ciliary IPT domain containing fibrocystin/polyductin)
- TUBB3 (tubulin beta 3 class III)
- CD4 (CD4 molecule)
- RHO (rhodopsin)
- CPLANE1 (ciliogenesis and planar polarity effector complex subunit 1)
- FMR1 (fragile X messenger ribonucleoprotein 1)
- CHAT (choline O-acetyltransferase)
- TG (thyroglobulin)
- POR (cytochrome p450 oxidoreductase)
- CA3 (carbonic anhydrase 3)
- PTF1A (pancreas associated transcription factor 1a)
- POMT1 (protein O-mannosyltransferase 1)
- PAFAH1B1 (platelet activating factor acetylhydrolase 1b regulatory subunit 1)
- C3 (complement C3)
- FAS (Fas cell surface death receptor)
- TUBA1A (tubulin alpha 1a)
- VLDLR (very low density lipoprotein receptor)
- POMT2 (protein O-mannosyltransferase 2)
- PML (PML nuclear body scaffold)
- GRID2 (glutamate ionotropic receptor delta type subunit 2)
- CDK5 (cyclin dependent kinase 5)
- ARL13B (ARF like GTPase 13B)
- DAB1 (DAB adaptor protein 1)
- RPGRIP1L (RPGRIP1 like)
- POMGNT1 (protein O-linked mannose N-acetylglucosaminyltransferase 1 (beta 1,2-))
- ATXN1 (ataxin 1)
- EN1 (engrailed homeobox 1)
- NPC1 (NPC intracellular cholesterol transporter 1)
- CEP290 (centrosomal protein 290)
- RAN (RAN, member RAS oncogene family)
- FOS (Fos proto-oncogene, AP-1 transcription factor subunit)
- NPHP1 (nephrocystin 1)
- VIP (vasoactive intestinal peptide)
- OFD1 (OFD1 centriole and centriolar satellite protein)
- WNT1 (Wnt family member 1)
- HP (haptoglobin)
- PRNP (prion protein (Kanno blood group))
- BAD (BCL2 associated agonist of cell death)
- L1CAM (L1 cell adhesion molecule)
- TOR1A (torsin family 1 member A)
- ZIC1 (Zic family zinc finger 1)
- ARX (aristaless related homeobox)
- REN (renin)
- NPC2 (NPC intracellular cholesterol transporter 2)
- EN2 (engrailed homeobox 2)
- ERG (ETS transcription factor ERG)
- MTOR (mechanistic target of rapamycin kinase)
- MBP (myelin basic protein)
- OPHN1 (oligophrenin 1)
- CASP3 (caspase 3)
- C9orf72 (C9orf72-SMCR8 complex subunit)
- MYC (MYC proto-oncogene, bHLH transcription factor)
- NES (nestin)
- PTCH1 (patched 1)
- ATOH1 (atonal bHLH transcription factor 1)
- PTEN (phosphatase and tensin homolog)
- DARS2 (aspartyl-tRNA synthetase 2, mitochondrial)
- ECD (ecdysoneless cell cycle regulator)
- INPP5E (inositol polyphosphate-5-phosphatase E)
- C2 (complement C2)
- DCX (doublecortin)
- BDNF (brain derived neurotrophic factor)
- PMM2 (phosphomannomutase 2)
- BAX (BCL2 associated X, apoptosis regulator)
- BCR (BCR activator of RhoGEF and GTPase)
- MAL (mal, T cell differentiation protein (MAL blood group))
- PAX6 (paired box 6)
- CA2 (carbonic anhydrase 2)
- GBX2 (gastrulation brain homeobox 2)
- POLE (DNA polymerase epsilon, catalytic subunit)
- KY (kyphoscoliosis peptidase)
- NUCLEOLIN (nucleolin multifunctional protein)
- ARC (activity regulated cytoskeleton associated protein)
- FOXP2 (forkhead box P2)
- MAP2 (microtubule associated protein 2)
- FLNA (filamin A)
- ABR (ABR activator of RhoGEF and GTPase)
- APP (amyloid beta precursor protein)
- GLI1 (GLI family zinc finger 1)
- SHH (sonic hedgehog signaling molecule)
- PRKN (parkin RBR E3 ubiquitin protein ligase)
- C6 (complement C6)
- CACNA1A (calcium voltage-gated channel subunit alpha1 A)
- FGF8 (fibroblast growth factor 8)
- ATM (ATM serine/threonine kinase)
- OTX2 (orthodenticle homeobox 2)
- PAX2 (paired box 2)
- GAN (gigaxonin)
- SCD (stearoyl-CoA desaturase)
- CA1 (carbonic anhydrase 1)
- MTR (5-methyltetrahydrofolate-homocysteine methyltransferase)
- CC2D2A (coiled-coil and C2 domain containing 2A)
- NF1 (neurofibromin 1)
- GFAP (glial fibrillary acidic protein)
- FKRP (fukutin related protein)
- COIL (coilin)
- TUBB2B (tubulin beta 2B class IIb)

Gene set: Cerebellar agenesis
